M band (GO:0031430)
Rattus norvegicus, miEAA, GO Annotations indirect mature

microRNAs (1):
- rno-miR-378a-3p
